INSRR (insulin receptor related receptor)
Homo sapiens, KEA3, prePPI library

Content: binding partners predicted by PrePPI

Interacting proteins (371):
ABL1, ABL2, ACVR1B, ADPRHL1, ADRB2, AJAP1, AKT1, AKT2, ALK, ALPK3, AMH, AMHR2, ANKK1, ANKRD24, APP, AR, ARAF, ARRB2, ASB1, ATM, ATXN1, AURKA, AXL, B2M, BAIAP2L2,
BCAR1, BCR, BLK, BMPR1B, BMPR2, BMX, BRCA1, BRSK1, BRSK2, BSN, BTK, CACNA1A, CAMK1, CAMK2A, CAMK2B, CAMK2D, CAMKK1, CAMKK2, CBLC, CCNB1, CCND1, CCNE1, CD200R1, CD4, CD7,
CD8A, CD8B, CDK12, CDK2, CDK4, CDK5, CDK5R2, CDK6, CDKL5, CELF4, CHEK1, CLK3, CLK4, CSF1R, CSK, CSNK1E, CSNK1G2, CSNK2A1, CTLA4, CTNNB1, DAPK3, DCLK2, DDR1, DDR2, DDX3X,
DHH, DMRT1, DMRT2, DOK1, DOK7, DYRK1A, DYRK1B, EGFR, EIF2AK1, EIF2AK2, EIF2AK3, ENG, EPHA1, EPHA10, EPHA2, EPHA3, EPHA4, EPHA5, EPHA6, EPHA7, EPHA8, EPHB1, EPHB2, EPHB3, EPHB4,
EPHB6, EPOR, ERBB2, ERBB3, ERBB4, ERN1, ERN2, ESPN, ESR1, ESR2, FASLG, FER, FES, FGF9, FGFR1, FGFR2, FGFR3, FGFR4, FGFRL1, FGR, FLNA, FLT1, FLT3, FLT4, FN1,
FOXL2, FRS2, FRS3, FYN, GAB2, GH1, GHRHR, GRAP, GRB10, GRB2, GRB7, GRK1, GRK2, GRK5, GSK3A, GSK3B, GUCY2D, GUCY2F, HAPLN1, HAPLN2, HCK, HIPK4, HMGB2, HMGB4, HNF4A,
HOXA13, HOXD13, HSP90AA1, HSP90AB1, IGDCC3, IGF1R, IGKV1-5, IGLV7-43, IGSF3, IGSF8, IHH, IKBKE, IL6ST, INSR, IRAK1, IRAK3, ITGB2, ITGB3, ITK, JAK1, JAK2, JAK3, JAML, JUN, KALRN,
KCNG2, KCNJ4, KDM4B, KDM6B, KDR, KIT, KSR2, LAMC3, LCK, LHB, LILRB1, LIMK1, LMTK1, LMTK2, LMTK3, LRRK2, LTK, LYN, MAG, MAP2K7, MAP3K1, MAP3K10, MAP3K11, MAP3K12, MAP3K13,
MAP3K14, MAP3K21, MAP3K3, MAP3K4, MAP3K5, MAP3K7, MAP3K9, MAP4K1, MAPK1, MAPK11, MAPK15, MAPK4, MAPK6, MAPK7, MAPK8IP2, MAPKAPK2, MARK2, MAST1, MAST2, MATK, MERTK, MET, MLXIPL, MOS, MPZL1,
MRE11, MST1R, MTOR, MUSK, MXRA8, MYLK, MYLK2, MYO3A, NBN, NCAN, NCK1, NCK2, NEK2, NEK8, NEK9, NKD2, NLK, NLRP12, NOTCH1, NPAS4, NPHP1, NPM1, NR0B1, NR5A1, NRK,
NTRK1, NTRK2, NTRK3, NYAP1, PACSIN1, PAK1, PAK2, PAK3, PAK4, PAK5, PARD6A, PARD6G, PDGFRA, PDGFRB, PDPK1, PHKG1, PHKG2, PIK3R3, PIM1, PLEKHN1, PLK1, PLK5, PRKAA1, PRKACA, PRKACB,
PRKACG, PRKCA, PRKCB, PRKCD, PRKCE, PRKCG, PRKCQ, PRKCZ, PRKD1, PTGDR, PTK2, PTK2B, PTK6, PTPN1, PTPN11, PTPN2, PTPRA, PTPRE, PTPRF, PTPRG, PTPRN2, PTPRT, RASGRP4, RET, RIMBP3,
RIPK1, ROCK1, ROR1, ROR2, ROS1, RPL6, RPS6KA4, RPS6KB1, RPS6KB2, RPS6KL1, RUNX1T1, SCN2B, SFN, SH2B2, SH2D6, SHC1, SHC3, SHH, SIK1, SMAD1, SMAD2, SMAD3, SMAD9, SOCS1, SOCS3,
SOX9, SPEG, SQSTM1, SRC, SRMS, SRY, STAT1, STAT3, STK11, STK24, STK4, STKLD1, SUMO2, SUMO3, SYK, TAOK2, TAOK3, TEC, TEK, TGFBR1, TIE1, TLK2, TNIK, TNK1, TNK2,
TRIB3, TRIM28, TRPM7, TSSK4, TSSK6, TTBK1, TXK, TYK2, UHMK1, ULK1, USH1G, UTP11, VRK1, WNK2, WNT4, WT1, YES1, YWHAE, YWHAQ, YWHAZ, ZAP70
